hindbrain development
Bos taurus, Gene Ontology annotations

The process whose specific outcome is the progression of the hindbrain over time, from its formation to the mature structure. The hindbrain is the posterior of the three primary divisions of the developing chordate brain, or the corresponding part of the adult brain (in vertebrates, includes the cerebellum, pons, and medulla oblongata and controls the autonomic functions and equilibrium).

Identifier: GO:0030902
Synonyms: rhombencephalon development
Parent terms: is a animal gross anatomical part developmental process; part of brain development
Child terms with annotated genes: cell differentiation in hindbrain (4); cell proliferation in hindbrain (2); cell migration in hindbrain (1); rhombomere development (1); medulla oblongata development (2); hindbrain morphogenesis (11); metencephalon development (26)
Aspect: biological process
Evidence codes: IEA electronic annotation

Genes annotated directly (2):
- BMP7 (bone morphogenetic protein 7): involved in, IEA
- PTF1A (pancreas associated transcription factor 1a): involved in, IEA

Further genes annotated to more specific terms (29):
- CBLN1 (cerebellin 1 precursor)
- NEUROD1 (neuronal differentiation 1)
- SHH (sonic hedgehog signaling molecule)
- WNT1 (Wnt family member 1)
- HSPA5 (heat shock protein family A (Hsp70) member 5)
- PROX1 (prospero homeobox 1)
- TRNP1 (TMF1 regulated nuclear protein 1)
- ATF5 (activating transcription factor 5)
- GPR161 (G protein-coupled receptor 161)
- KIF14 (kinesin family member 14)
- CEND1 (cell cycle exit and neuronal differentiation 1)
- EGR2 (early growth response 2)
- DLL1 (delta like canonical Notch ligand 1)
- SEZ6L (seizure related 6 homolog like)
- ZNF365 (zinc finger protein 365)
- FAIM2 (Fas apoptotic inhibitory molecule 2)
- GRID2 (glutamate ionotropic receptor delta type subunit 2)
- NEUROD2 (neuronal differentiation 2)
- SEZ6 (seizure related 6 homolog)
- PDSS2 (decaprenyl diphosphate synthase subunit 2)
- EN1 (engrailed homeobox 1)
- PHOX2B (paired like homeobox 2B)
- TUBA1A (tubulin, alpha 1a)
- SEZ6L2 (seizure related 6 homolog like 2)
- FOXC1 (forkhead box C1)
- ATF2 (activating transcription factor 2)
- CLP1 (cleavage factor polyribonucleotide kinase subunit 1)
- TTBK2 (tau tubulin kinase 2)
- UQCRQ (ubiquinol-cytochrome c reductase complex III subunit VII)
